Organism: Homo sapiens
Source: Enrichr library PFOCR Pathways 2023
Set type: genes read from a pathway figure of a published paper
Resource: https://pfocr.wikipathways.org/

Genes (17):
PIGG, PIGYL, PIGL, PIGQ, PIGB, PIGM, PIGV, PIGN, PIGO, PIGX, PIGF, PIGY, PIGC, PIGW, PIGH, ERI1, PIGA

Gene list: PMC4106090 F3
Study: PMC4106090
